GO term: nuclear envelope
Species: Schizosaccharomyces pombe
Database: Gene Ontology annotations
Description: The double lipid bilayer that encloses the nucleus, separating its contents from the cytoplasm. It consists of an inner and outer nuclear membrane, with an intermembrane space (20-40 nm wide, also called the perinuclear space) between them. The envelope is supported by the nuclear lamina and contains nuclear pore complexes, which regulate molecular transport.
Identifier: GO:0005635
Parent terms: is a organelle envelope; part of nucleus; part of endomembrane system
Child terms with annotated genes: nuclear pore (45); nuclear membrane (66); microtubule organizing center attachment site (9); nuclear membrane protein complex (3)
Aspect: cellular component
Evidence codes: EXP inferred from experiment; HDA high-throughput direct assay; IBA biological aspect of ancestor; IDA direct assay; IEA electronic annotation; ISO sequence orthology; NAS non-traceable author statement

Genes annotated directly (99):
- alm1 (nucleoporin Alm1): is active in, IDA PMID:28974540 | located in, IEA
- apq12 (nuclear membrane organization protein Apq12): is active in, ISO
- arx1 (ribosomal export complex protein Arx1): is active in, HDA PMID:16823372
- bqt4 (integral nuclear inner membrane protein Bqt4): is active in, IDA PMID:29292846; IDA PMID:38825008
- brr6 (nuclear envelope protein Brr6/Brl1): is active in, IDA PMID:22042620; IBA | located in, IEA
- crm1 (karyopherin/importin beta family nuclear export signal receptor Crm1): is active in, HDA PMID:16823372
- csc2 (FAR complex subunit Csc2): is active in, IDA PMID:22119525
- csc3 (WD repeat-containing protein): is active in, IDA PMID:22119525
- csi1 (protein Csi1): is active in, HDA PMID:16823372; IDA PMID:23166349
- cut11 (spindle pole body docking protein Cut11): is active in, IDA PMID:22174761
- cut15 (karyopherin alpha Cut15): is active in, HDA PMID:16823372; IDA PMID:9740803
- cut8 (nuclear proteasome tethering factor Cut8): is active in, HDA PMID:16823372; IDA PMID:21976488; IDA PMID:28974540 | located in, EXP PMID:11084332; IEA
- cwh43 (glycosylceramide biosynthesis protein): is active in, IDA PMID:31201205
- dbp5 (ATP-dependent RNA helicase Dbp5): is active in, HDA PMID:16823372
- did2 (ESCRT III complex subunit Did2): is active in, NAS
- ept1 (CDP-alcohol phosphatidyltransferase class-I family protein): is active in, EXP PMID:36695178
- fin1 (NIMA-like serine/threonine protein kinase Fin1): is active in, HDA PMID:16823372
- gle1 (nucleoporin Gle1): is active in, HDA PMID:16823372
- hmg1 (3-hydroxy-3-methylglutaryl-CoA reductase Hmg1): is active in, IDA PMID:19486165 | located in, IEA
- hsp104 (heat shock protein Hsp104): is active in, HDA PMID:16823372
- hul5 (ubiquitin-protein ligase E3): is active in, HDA PMID:16823372
- imp1 (importin alpha family nuclear import signal receptor adaptor Imp1): is active in, HDA PMID:16823372
- ish1 (nuclear envelope Ish domain protein Ish1): is active in, IDA PMID:11751918; IBA
- kap104 (karyopherin/importin beta family nuclear import signal receptor Kap104): is active in, HDA PMID:16823372 | located in, EXP PMID:15116432; IEA
- kap109 (karyopherin/importin beta family nuclear export signal receptor Kap109): is active in, HDA PMID:16823372; IBA | located in, IEA
- kap111 (karyopherin Kap111): is active in, HDA PMID:16823372; IBA
- kap113 (karyopherin/importin beta family nuclear import signal receptor Kap113): is active in, HDA PMID:16823372; IBA
- kap114 (karyopherin/importin beta family nuclear import signal receptor Kap14): is active in, HDA PMID:16823372; IBA
- kap123 (karyopherin/importin beta family nuclear import signal receptor Kap123): is active in, HDA PMID:16823372 | located in, IEA
- kap95 (karyopherin/importin beta family nuclear import signal receptor Kap95): is active in, HDA PMID:16823372 | located in, EXP PMID:15116432; IEA
- las1 (rixosome complex/ Las1 complex endonuclease Las1): is active in, HDA PMID:16823372
- lem2 (LEM domain nuclear inner membrane protein Heh1/Lem2): is active in, IDA PMID:26744419; IDA PMID:29292846 | located in, IEA
- lnp1 (protein lunapark): is active in, IDA PMID:27334362
- los1 (karyopherin exportin-T Los1): is active in, HDA PMID:16823372
- mbx2 (MADS-box transcription factor): is active in, HDA PMID:16823372
- meu18 (protein meu18): is active in, HDA PMID:16823372
- mid1 (anillin-related medial ring protein Mid1): is active in, HDA PMID:16823372
- msn5 (karyopherin): is active in, HDA PMID:16823372
- mtr10 (karyopherin Mtr10): is active in, HDA PMID:16823372; IBA
- nab2 (poly(A)-binding protein Nab2): is active in, HDA PMID:16823372
- naf1 (snoRNP assembly factor Naf1): is active in, HDA PMID:16823372
- ngl1 (peptide N-glycanase): is active in, HDA PMID:16823372
- nmd5 (karyopherin): is active in, HDA PMID:16823372; IBA | located in, IEA
- npp106 (nucleoporin Npp106): is active in, HDA PMID:16823372
- nsp1 (nucleoporin Nsp1): is active in, HDA PMID:16823372 | located in, IEA
- nup120 (nucleoporin, WD repeat Nup120): is active in, HDA PMID:16823372
- nup124 (nucleoporin Nup124): is active in, HDA PMID:16823372
- nup131 (nucleoporin, WD repeat Nup131): is active in, HDA PMID:16823372
- nup132 (nucleoporin, WD repeat Nup132): is active in, HDA PMID:16823372 | located in, IEA
- nup146 (nucleoporin, WD repeat Nup146): is active in, HDA PMID:16823372
- nup155 (nucleoporin, WD repeat Nup155): is active in, HDA PMID:16823372
- nup186 (nucleoporin Nup186): is active in, HDA PMID:16823372
- nup40 (nucleoporin Nup40): is active in, HDA PMID:16823372
- nup44 (FG-nucleoporin Nup44): is active in, HDA PMID:16823372
- nup82 (linker nucleoporin Nup82): is active in, HDA PMID:16823372
- nup85 (nucleoporin Nup85): is active in, HDA PMID:16823372 | located in, EXP PMID:15116432; IEA
- nup97 (nuclear pore complex component nup97): is active in, HDA PMID:16823372 | located in, IEA
- nxt2 (nuclear import protein Nxt2): is active in, HDA PMID:16823372 | located in, IEA
- opi10 (hikeshi family nuclear import carrier Opi10): is active in, HDA PMID:16823372; IDA PMID:24768994 | located in, IEA
- pci2 (TREX/TREX2 complex subunit Pci2): is active in, HDA PMID:16823372 | located in, IEA
- peg1 (CLASP family microtubule-associated protein): is active in, HDA PMID:16823372
- pmr1 (P-type calcium transport ATPase Pmr1): is active in, IDA PMID:31201205
- pom152 (nucleoporin, transmembrane ring glycoprotein subunit Pom152): is active in, HDA PMID:16823372
- pre1 (proteasome core particle subunit beta 4): is active in, HDA PMID:16823372
- prp19 (E3 ubiquitin-protein ligase PRP19): is active in, HDA PMID:16823372
- psd2 (phosphatidylserine decarboxylase Psd2): is active in, HDA PMID:16823372 | located in, IEA
- pts1 (proteasome core particle subunit beta 5): is active in, HDA PMID:16823372
- pup1 (proteasome core particle subunit beta 2): is active in, HDA PMID:16823372
- rad51 (RecA family recombinase RAD51): is active in, HDA PMID:16823372
- rae1 (nucleoporin Rae1): is active in, HDA PMID:16823372
- rem1 (meiosis specific cyclin Rem1): is active in, HDA PMID:16823372
- rhp23 (UV excision repair protein rhp23): is active in, HDA PMID:16823372
- rpn501 (19S proteasome regulatory subunit Rpn501): is active in, HDA PMID:16823372
- rpn8 (proteasome regulatory subunit Rpn8): is active in, HDA PMID:16823372
- rpt6 (proteasome regulatory subunit Rpt6): is active in, HDA PMID:16823372
- sac3 (nuclear export factor sac3): is active in, HDA PMID:16823372 | located in, IEA
- sad1 (protein Sad1): is active in, HDA PMID:16823372; IBA | located in, IEA
- sal3 (karyopherin/importin beta family nuclear import signal receptor Sal3): is active in, HDA PMID:16823372 | located in, EXP PMID:10759889; EXP PMID:12399381; IEA
- sck2 (serine/threonine protein kinase S6K family Sck2): is active in, HDA PMID:16823372
- scs22 (VAMP/synaptobrevin-associated protein family protein): is active in, IDA PMID:39110593
- sfc3 (transcription factor TFIIIC subunit Sfc3): is active in, HDA PMID:16823372 | located in, IEA
- sgo1 (shugoshin Sgo1): is active in, HDA PMID:16823372
- spo7 (ArfGEF Spo7): is active in, HDA PMID:16823372
- SPOM_SPAC17A2.07C (uncharacterized protein): is active in, HDA PMID:16823372
- SPOM_SPAC18B11.03C (N-acetyltransferase): is active in, ISO
- SPOM_SPAC18G6.13 (uncharacterized protein): is active in, HDA PMID:16823372
- SPOM_SPBC25B2.08 (uncharacterized protein): is active in, HDA PMID:16823372
- SPOM_SPCC1919.04 (uncharacterized protein): is active in, HDA PMID:16823372
- SPOM_SPCC584.03C (GTPase regulator): is active in, HDA PMID:16823372
- SPOM_SPCC613.08 (cyclin-dependent kinase regulator): is active in, HDA PMID:16823372 | located in, IEA
- SPOM_SPCC70.04C (uncharacterized protein): is active in, HDA PMID:16823372
- sst6 (ESCRT I complex subunit Vps23): is active in, HDA PMID:16823372
- trs31 (TRAPP complex subunit Trs31): is active in, HDA PMID:16823372
- tts1 (tetra-spanning protein 1): is active in, IDA PMID:20434336
- ulp1 (SUMO deconjugating enzyme Ulp1): is active in, HDA PMID:16823372
- vid27 (WD repeat protein, Vid27 family, conserved in fungi and plants): is active in, HDA PMID:16823372
- vps20 (ESCRT-III subunit protein VPS20): is active in, NAS; IBA
- wtf25 (wtf antidote-like meiotic drive suppressor Wtf25): is active in, HDA PMID:16823372
- yop1 (ER membrane protein DP1/Yop1): is active in, IDA PMID:20434336

Genes annotated directly: is active in, IBA (6):
- cmp7 (ESCRT III complex subunit)
- mad1 (mitotic spindle checkpoint protein Mad1)
- osh2 (sterol transfer protein Osh2)
- pcy1 (cholinephosphate cytidylyltransferase)
- vps32 (ESCRT-III subunit protein Vps32)
- vps60 (sorting protein Vps60)

Genes annotated directly: located in, IEA (5):
- kms2 (protein Kms2)
- man1 (LEM domain-containing protein Man1)
- med10 (mediator complex subunit Med10)
- nup211 (nucleoporin nup211)
- rng2 (IQ motif containing GTPase activating protein)

Further genes annotated to more specific terms (65):
alg14 amo1 bag102 bip1 bqt3 did4 dlc2 doa10 elo1 elo2 ely5 ftm2 ftm3 ftm6 ftm7 hba1 ima1 ist1 kms1 les1 ltc2 mca1 meu14 mex67 mil1
mug70 ned1 nem1 nem2 npl4 ntu2 nup107 nup184 nup189 nup37 nup45 nup60 nup61 nvj2 nxt1 pbr1 pga2 pom34 ptp4 rsm1 rtn1 sac32 sbp1 sec13 sec63
seh1 sif2 sif3 spi1 SPOM_SPAC16E8.18 SPOM_SPAC27F1.10 SPOM_SPBC16G5.17 SPOM_SPBC1773.12 SPOM_SPBC1773.16C SPOM_SPCC417.09C sus1 tcb2 tht1 vps24 zrg17
